# aspirin allergy

Organism: Rattus norvegicus
Source: Rat Genome Database disease ontology annotations
Evidence codes: ISO sequence orthology

A drug allergy that has allergic trigger acetylsalicylic acid.

Genes annotated directly (1):
- Ltc4s (leukotriene C4 synthase): ISO PMID:15100686

Identifier: DOID:0040002
Synonyms: acetylsalicylic acid allergy; ASA allergy
Parent terms: is a drug allergy
